PMC2786169__F4
Homo sapiens, Harmonizome dataset PFOCR Pathway Figure Associations 2024

Topology of leukemia-related BCR-ABL pathway (Pathway Figure Optical Character Recognition, )

Study: PMC2786169
Link: https://pfocr.wikipathways.org/figures/PMC2786169__F4.html
Set type: pathway
Association: protein-pathway associations extracted from figures in published literature
Measurement: association by literature curation

Genes (8):
BAD, BCR, CRKL, GRB2, JAK2, MYC, STAT1, STAT5A
